Gene set: NUFIP2
Species: Homo sapiens
Database: Harmonizome dataset Pathway Commons Protein-Protein Interactions
Description: nuclear fragile X mental retardation protein interacting protein 2.  (NCBI Entrez Gene Database, 57532)
Link: http://www.ncbi.nlm.nih.gov/gene/57532
Set type: interacting protein
Association: protein-protein associations from low-throughput or high-throughput protein-protein interaction data
Measurement: association by data aggregation

Genes (417):
ACACA, ACACB, ACLY, ACTB, AIMP1, AIMP2, ALB, ALPP, ALYREF, ANXA2, ARID1B, ASCC3, ATAD3A, ATXN2, ATXN2L, BAG2, BEND3, BMI1, C19orf53, C1QBP, CALM1, CAMK2G, CAPRIN1, CAPZA1, CAPZB,
CAVIN1, CCT2, CCT3, CCT4, CCT5, CCT6A, CCT7, CCT8, CDC42, CDCA4, CDK2, CELF1, CHD8, CIRBP, CLK3, CLNS1A, COPS5, CPSF1, CPSF2, CPSF6, CPSF7, CPT1A, CSDE1, CSTF1, CSTF2,
CSTF3, CTNND1, DARS1, DAZAP1, DBR1, DCD, DDB2, DDX1, DDX10, DDX17, DDX18, DDX21, DDX24, DDX3X, DDX5, DDX6, DHX15, DHX16, DHX30, DHX40, DHX9, DSP, ECH1, EEF1A1, EEF1B2,
EEF1E1, EHHADH, EIF3A, EIF3B, EIF3C, EIF3D, EIF3E, EIF3F, EIF3G, EIF3H, EIF3I, EIF3K, EIF3L, EIF3M, EIF4G1, EIF4H, ELAVL1, EMG1, EPRS1, EWSR1, EXOSC4, EXOSC5, FAF1, FARS2, FASTKD2,
FBL, FIP1L1, FLNA, FLNB, FMNL1, FMR1, FUBP1, FUBP3, FUS, G3BP1, G3BP2, GEMIN5, GNL2, GRPEL1, GTF2I, H1-10, H1-2, H1-3, H1-4, H1-5, H2AC19, H2BC21, HAT1, HCFC1, HCFC2,
HDLBP, HELZ, HNRNPA0, HNRNPA1, HNRNPA2B1, HNRNPA3, HNRNPAB, HNRNPD, HNRNPDL, HNRNPF, HNRNPH1, HNRNPH3, HNRNPK, HNRNPL, HNRNPM, HNRNPR, HNRNPU, HNRNPUL2, HPSE, HSD17B4, HSP90AA1, HSPA1B, HSPA5, HSPA8, HSPA9,
HSPD1, IARS1, IFRD2, IGF2BP2, IGF2BP3, ILF2, ILF3, IQGAP1, IRS4, JUN, JUP, KARS1, KCTD12, KHDRBS1, KHSRP, KPNA2, KPNB1, KRI1, KRT1, KRT10, KRT14, KRT16, KRT2, KRT31, KRT32,
KRT33B, KRT5, KRT6B, KRT78, KRT81, KRT85, KRT9, LARP1, LARP4, LARS1, LDHA, LDHB, LRPAP1, LRPPRC, LSM12, LSM14A, LSM2, LSM3, LSM6, LSM7, MAP7, MARS1, MATR3, MCAT, MCCC1,
MCCC2, MCM5, MEIS1, MGME1, MKI67, MRPL12, MRPL45, MRPS23, MRPS27, MRPS9, MTDH, MTREX, MYL6, NAA38, NCOR2, NOA1, NOL6, NONO, NUCLEOLIN, NUDT21, NUP188, NUP214, NUP62, NUSAP1, NXF1,
OGDH, OGT, PABPC1, PABPN1, PARP1, PBXIP1, PC, PCBP1, PCBP2, PCCA, PCCB, PCMT1, PKP3, PLEC, PLK1, PML, POLD1, POLDIP3, POLR2A, POLR2B, POLR2C, POLR2E, PPP2CA, PPP2CB, PPP2R1A,
PPP2R1B, PPP2R2B, PPP4C, PRDX1, PRDX3, PRDX4, PRKDC, PRPF19, PRPF40A, PRRC2C, PRSS1, PSD4, PSPC1, PTBP1, PTBP3, PUF60, QARS, R3HCC1, RAN, RANGAP1, RARS1, RBM14, RBM15, RBM19, RBM25,
RBM27, RBM33, RBM39, RBM42, RBM7, RBMX, RECQL, RECQL4, RLF, RMP64, RNH1, RPAP2, RPF2, RPL12, RPL14, RPL17, RPL19, RPL21, RPL22, RPL22L1, RPL23, RPL23A, RPL24, RPL26, RPL27A,
RPL30, RPL31, RPL32, RPL35, RPL36A, RPL38, RPL3L, RPL4, RPL5, RPL6, RPL7A, RPLP0, RPLP1, RPLP2, RPS10, RPS11, RPS12, RPS13, RPS14, RPS15A, RPS17, RPS18, RPS2, RPS23, RPS24,
RPS25, RPS26, RPS27L, RPS28, RPS29, RPS3, RPS3A, RPS4X, RPS6, RPS7, RPS8, RPS9, RTCB, RTRAF, S100A7, S100A8, S100A9, SART1, SERBP1, SERTAD4, SF3A1, SF3A3, SF3B1, SF3B2, SF3B3,
SF3B4, SFPQ, SGO2, SH3RF2, SIK2, SIRT7, SKA1, SKA2, SKA3, SLIRP, SMC4, SND1, SNRPA1, SNRPD1, SNRPD2, SOX15, SREK1, SRP14, SRP9, SRSF11, SRSF3, STOM, STRAP, SUB1, SUGP2,
SUMO2, SUMO3, SYMPK, SYNCRIP, SYNE1, TAF15, TARDBP, TCP1, TFAM, THRAP3, TMA16, TMPO, TRIM25, TRIM28, TRIM29, TRMT6, TRMT61A, TSG101, TSLIG3A, TSLIG3B, TSR1, TUBA1B, TUBB, TUBB4B, TUFM,
U2AF2, UBAP2, UBC, UIMC1, USP10, UTP18, VIM, WDR36, XRCC6, XRN2, YBX1, YTHDF1, YWHAE, YWHAG, ZC3HAV1, ZCCHC8, ZNF106
